punctate palmoplantar keratoderma type I
Homo sapiens, Rat Genome Database disease ontology annotations

A punctate palmoplantar keratoderma that is characterized by multiple hyperkeratotic centrally indented papules that develop in early adolescence or later and are irregularly distributed on the palms and soles.

Identifier: DOID:0080214
Synonyms: Buschke Fischer Brauer syndrome; keratodermia palmoplantaris papulosa, Buschke-Fischer-Brauer type; keratosis palmoplantaris papulosa; KPPP1; PPKP1; PPKP1A
Parent terms: is a punctate palmoplantar keratoderma
Evidence codes: EXP inferred from experiment; IAGP association of genotype and phenotype

Genes annotated directly (1):
- AAGAB (alpha and gamma adaptin binding protein): EXP from CTD; IAGP from ClinVar; IAGP from OMIM; 5 more
